GO term: transcription factor TFTC complex
Species: Homo sapiens
Database: Gene Ontology annotations
Description: A protein complex that does not contain either a TATA-binding protein (TBP) or a TBP-like factor, but is composed of several TAFIIs and other proteins, including a histone acetyltransferase. This complex is able to nucleate transcription initiation by RNA polymerase II, can mediate transcriptional activation, and has histone acetyltransferase activity.
Identifier: GO:0033276
Parent terms: is a SAGA-type complex; is a RNA polymerase II transcription regulator complex; part of RNA polymerase II, holoenzyme
Aspect: cellular component
Evidence codes: IBA biological aspect of ancestor; IDA direct assay; IEA electronic annotation; NAS non-traceable author statement

Genes annotated directly (18):
- ATXN7 (ataxin 7): part of, NAS PMID:10373431
- ATXN7L3 (ataxin 7 like 3): part of, NAS PMID:10373431
- ENY2 (ENY2 transcription and export complex 2 subunit): part of, NAS PMID:10373431
- KAT2A (lysine acetyltransferase 2A): part of, IDA PMID:10373431; NAS PMID:10373431
- SUPT3H (SPT3 homolog, SAGA and STAGA complex component): part of, IDA PMID:10373431; NAS PMID:10373431
- TADA3 (transcriptional adaptor 3): part of, IDA PMID:10373431; NAS PMID:10373431
- TAF10 (TATA-box binding protein associated factor 10): part of, IDA PMID:10373431; NAS PMID:10373431; IDA PMID:9603525
- TAF12 (TATA-box binding protein associated factor 12): part of, NAS PMID:10373431; IDA PMID:9603525
- TAF2 (TATA-box binding protein associated factor 2): part of, IDA PMID:10373431; NAS PMID:10373431
- TAF4 (TATA-box binding protein associated factor 4): part of, IDA PMID:10373431; NAS PMID:10373431; IDA PMID:9603525
- TAF5 (TATA-box binding protein associated factor 5): part of, IDA PMID:10373431; NAS PMID:10373431; IDA PMID:9603525
- TAF5L (TATA-box binding protein associated factor 5 like): part of, IDA PMID:10373431; NAS PMID:10373431; IBA
- TAF6 (TATA-box binding protein associated factor 6): part of, NAS PMID:10373431; IDA PMID:9603525
- TAF7 (TATA-box binding protein associated factor 7): part of, NAS PMID:10373431; IDA PMID:9603525
- TAF9 (TATA-box binding protein associated factor 9): part of, NAS PMID:10373431; IDA PMID:15899866; IBA; IEA
- TAF9B (TATA-box binding protein associated factor 9b): part of, IDA PMID:15899866; IEA
- TRRAP (transformation/transcription domain associated protein): part of, IDA PMID:10373431; NAS PMID:10373431
- USP22 (ubiquitin specific peptidase 22): part of, NAS PMID:10373431
